FOXP4 (Homo sapiens): relations recorded in curated interaction databases

FOXP4 interacts with APEX1 (BIND) [PMID 15674341]; AR (IntAct/BioGRID) [PMID 33640491]; ASB3 (IntAct/BioGRID) [PMID 28514442, 33961781]; ATF2 (BIND) [PMID 15546613]; BRD1 (BioGRID) [PMID 31753913]; CCT8L2 (BioGRID) [PMID 33961781]; CEP192 (IntAct) [PMID 35709258]; CTNNB1 (BIND) [PMID 15735679]; CYLD (BioGRID) [PMID 31067453]; DDX39A (IntAct/BioGRID) [PMID 25609649]; DDX5 (BIND) [PMID 15660129]; DEGS1 (IntAct) [PMID 17353931]; DHDDS (IntAct/BioGRID) [PMID 26186194, 28514442, 33961781]; DNAI2 (BioGRID) [PMID 33961781]; E2F1 (BIND) [PMID 11799066, 11799067]; E2F4 (BIND) [PMID 11799066, 11799067, 15525513, 15782160]; EEF1AKMT3 (BioGRID) [PMID 33961781]; ELK3 (IntAct/BioGRID) [PMID 35140242]; EP300 (BIND) [PMID 11314031]; ERG (IntAct/BioGRID) [PMID 35140242]; ESR2 (BioGRID) [PMID 29509190]; FEV (IntAct/BioGRID) [PMID 35140242]; FHIP1B (IntAct) [PMID 34882091]; FOXI1 (IntAct/BioGRID) [PMID 35140242]; FOXL1 (IntAct/BioGRID) [PMID 35140242].
FOXP4 interacts with FOXP1 (IntAct/DIP/BioGRID) [PMID 14701752, 19907493, 25027557, 25609649, 28507505]; FOXP2 (IntAct/DIP/BioGRID) [PMID 14701752, 19907493, 25027557, 25609649, 28507505, 28514442 and 1 more]; FOXP3 (IntAct/BioGRID) [PMID 25609649, 28514442, 33961781]; GOLGA6L2 (BioGRID) [PMID 33961781]; H4C1 (BIND) [PMID 15688035]; H4C11 (BIND) [PMID 15688035]; H4C12 (BIND) [PMID 15688035]; H4C13 (BIND) [PMID 15688035]; H4C14 (BIND) [PMID 15688035]; H4C15 (BIND) [PMID 15688035]; H4C16 (BIND) [PMID 15688035]; H4C2 (BIND) [PMID 15688035]; H4C3 (BIND) [PMID 15688035]; H4C4 (BIND) [PMID 15688035]; H4C5 (BIND) [PMID 15688035]; H4C6 (BIND) [PMID 15688035]; H4C8 (BIND) [PMID 15688035]; H4C9 (BIND) [PMID 15688035]; HDAC1 (BIND) [PMID 15674334]; HNRNPL (BioGRID) [PMID 28611215]; HOXB2 (IntAct) [PMID 35016035]; INS (BioGRID) [PMID 32457219]; IRF4 (IntAct/BioGRID) [PMID 35140242]; JUN (BIND) [PMID 15546613]; KAT5 (IntAct) [PMID 32814053].
FOXP4 interacts with KDM5A (BIND) [PMID 15949438]; KLF15 (IntAct/BioGRID) [PMID 35140242]; KLF3 (IntAct/BioGRID) [PMID 35140242]; KLF5 (IntAct/BioGRID) [PMID 35140242]; KLF8 (IntAct/BioGRID) [PMID 35140242]; LHX1 (IntAct/BioGRID) [PMID 35140242]; LHX2 (IntAct/BioGRID) [PMID 35140242]; LHX3 (IntAct/BioGRID) [PMID 35140242]; LHX4 (IntAct/BioGRID) [PMID 35140242]; LMO3 (IntAct) [PMID 32814053]; MED1 (BIND) [PMID 15989967]; MED21 (BIND) [PMID 15989967]; MITF (BIND) [PMID 15716956]; MKI67 (BioGRID) [PMID 22939629]; MRPL12 (IntAct/BioGRID) [PMID 28514442, 33961781]; MYC (BIND) [PMID 15856024]; NFIA (IntAct/BioGRID) [PMID 35140242]; NFIB (IntAct/BioGRID) [PMID 35140242]; NFIC (IntAct/BioGRID) [PMID 35140242]; NME1 (IntAct/BioGRID) [PMID 25609649]; NRAS (IntAct/BioGRID) [PMID 25609649]; PAX2 (IntAct/BioGRID) [PMID 35140242]; PAX3 (BIND) [PMID 15688035]; PAX5 (BioGRID) [PMID 14701752, 25609649, 28507505]; PAX7 (IntAct/BioGRID) [PMID 35140242].
FOXP4 interacts with PAX8 (IntAct/BioGRID) [PMID 35140242]; PAX9 (IntAct/BioGRID) [PMID 35140242]; PDPR (BioGRID) [PMID 35831314]; PFKL (IntAct/BioGRID) [PMID 25609649]; PHIP (BioGRID) [PMID 31753913]; POLR2A (BIND) [PMID 15899964]; POLRMT (BIND) [PMID 16079853]; PRKCA (IntAct) [PMID 32814053]; QKI (BioGRID) [PMID 33961781]; RB1 (BIND) [PMID 15716956, 15949438]; RBL2 (BIND) [PMID 15525513, 15949438]; RFXANK (BioGRID) [PMID 33961781]; RHOBTB1 (BIND) [PMID 15949438]; RNF113A (BioGRID) [PMID 35819319]; SETDB1 (IntAct) [PMID 32814053]; SMARCA4 (BIND) [PMID 15780937]; SNX27 (BioGRID) [PMID 34315543]; SOX15 (IntAct/BioGRID) [PMID 35140242]; SOX17 (IntAct/BioGRID) [PMID 35140242]; SOX2 (IntAct/BioGRID) [PMID 23667531, 35140242]; SOX5 (IntAct/BioGRID) [PMID 35140242]; SOX6 (IntAct/BioGRID) [PMID 35140242]; SOX7 (IntAct) [PMID 35016035]; SP1 (BIND) [PMID 11314031, 15674334]; SP100 (BioGRID) [PMID 31753913].
FOXP4 interacts with SP3 (BIND) [PMID 11314031]; SP7 (IntAct/BioGRID) [PMID 35140242]; SRF (IntAct) [PMID 35016035]; TAF1 (BIND/BioGRID) [PMID 15899964, 31753913]; TAF4B (BIND) [PMID 15601843]; TBR1 (IntAct/BioGRID) [PMID 25232744, 35140242]; TIPARP (BioGRID) [PMID 35439318]; TLX1 (IntAct/BioGRID) [PMID 35140242]; TLX2 (IntAct/BioGRID) [PMID 35140242]; TLX3 (IntAct/BioGRID) [PMID 35140242]; TP53 (BIND) [PMID 15660129, 15674334, 15856012, 15989967, 16009130]; TP63 (BIND) [PMID 15856012]; TP73 (BIND) [PMID 15856012, 15893728]; UBA7 (IntAct/BioGRID) [PMID 25609649]; VSX1 (IntAct/BioGRID) [PMID 35140242]; XAGE2 (BioGRID) [PMID 21516116]; YWHAG (IntAct) [PMID 32814053]; ZBTB17 (BIND) [PMID 15856024, 16142238]; ZMYM2 (BioGRID) [PMID 32891193]; ZMYM3 (IntAct/BioGRID) [PMID 25609649]; ZRANB1 (BioGRID) [PMID 35944360].